Compound: Perifosine
Species: Homo sapiens
Database: DSigDB
Evidence: text mining of abstracts

Genes named with it (6):
- MTOR (mechanistic target of rapamycin kinase): PMID 24065522, 22584119, 23415012, 23145776, 22674198, 21644050
- EPHB2 (EPH receptor B2): PMID 21769450, 22584119, 22825337, 22421411, 23360848, 23806687
- CDT1 (chromatin licensing and DNA replication factor 1): PMID 22499437, 22329846, 22329846, 24881508, 24881508, 24881508
- RNASEH2A (ribonuclease H2 subunit A): PMID 23015227, 21775054, 24881508, 22438101, 21172010
- CASP3 (caspase 3): PMID 23015227, 20331454, 21496273, 21775054, 20463309, 21080211
- PTEN (phosphatase and tensin homolog): PMID 22487539, 20651347, 23788636, 21267448, 23877009
